Organism: Sus scrofa
Source: Gene Ontology annotations
Aspect: biological process
Evidence codes: IBA biological aspect of ancestor; IEA electronic annotation

Genes annotated directly (2):
- RAB3GAP2 (RAB3 GTPase activating non-catalytic protein subunit 2): involved in, IBA; IEA
- RAB3GAP1 (RAB3 GTPase activating protein catalytic subunit 1): involved in, IEA

GO term: establishment of protein localization to endoplasmic reticulum membrane
The directed movement of a protein to a specific location in the endoplasmic reticulum membrane.
Identifier: GO:0097051
Synonyms: establishment of protein localisation in endoplasmic reticulum membrane; establishment of protein localization in endoplasmic reticulum membrane
Parent terms: is a establishment of protein localization to endoplasmic reticulum; is a establishment of protein localization to membrane
